# PMC4496176-oncotarget-06-8687-s002.xls-prostate down-regulated-Unnamed 1

Organism: Homo sapiens
Source: Enrichr library Rummagene signatures
Set type: gene sets mined from supplementary tables of open-access papers
Resource: https://rummagene.com/

Labelled down (36):
AGL, ENPP1, G6PC1, G6PC2, GAA, GANC, GBE1, GCK, GPI, GUSB, GYS1, GYS2, HK1, HK2, HK3, HKDC1, MGAM, PGM1, PGM2, PGM2L1, PYGB, PYGL, PYGM, SI, TREH,
UGDH, UGP2, UGT2A3, UGT2B10, UGT2B11, UGT2B15, UGT2B17, UGT2B28, UGT2B4, UGT2B7, UXS1

Study: PMC4496176
